# KU1919

Organism: Homo sapiens
Source: Harmonizome dataset CCLE Cell Line Gene CNV Profiles
Set type: cell line
Association: gene-cell line associations by copy number variation of gene across cell lines
Measurement: copy number variation by microarray

disease: carcinoma, transitional cell (Cell Line Ontology, CLO_0007123)

High copy number (616):
MIR4264 REG1B REG1A REG3G SNAR-H RBM15 LOC440600 KCNC4 PROK1 SLC16A4 KCNA3 LAMTOR5 CYMP KCNA2 KCNA10 UBL4B ALX3 SLC6A17 STRIP1 CSF1 AHCYL1 EPS8L3 GSTM3 GSTM5 QARS
USP19 DALRD3 MIR425 IMPDH2 MIR191 WDR6 NDUFAF3 NICN1 LAMB2 KLHDC8B CCDC71 CIMIP7 LAMB2P1 P4HTM AMT TCTA QRICH1 MIR320B1 CD2 REG1CP REG3A CD58 IGSF3 GSTM4 DNAH6
SUCLG1 LOC90784 FUNDC2P2 LRIG2 AKR7A2P1 NBPF6 EEIG2 HENMT1 ARIH2OS ARIH2 SLC25A20 FOXI3 EIF2AK3 SPMIP9 SLC22A8 SLC22A24 BSN-DT BSN MIR4271 C3orf62 IHO1 FNDC7 PRPF38B SLC16A1 WNT2B
MIR4256 SPATA42 AKNAD1 INKA2 INKA2-AS1 DDX20 LINC01160 RAP1A PGBP CD53 LRIF1 CIMAP3 DENND2D CEPT1 DRAM2 CHI3L2 C1orf162 OVGP1 WDR77 SLC25A24 GPSM2 SCARNA2 TMEM167B TAF13 GNAT2
MIR197 GPR61 AMPD2 CYB561D1 SYPL2 ATXN7L2 CFAP276 GNAI3 AMIGO1 PSMA5 CELSR2 PSRC1 SARS1 MYBPHL SORT1 ELAPOR1 WDR47 ATP1A1 ATP1A1-AS1 PTGFRN VAV3-AS1 CHIA SLC22A10 ST7L CAPZA1
PPM1J TAFA3 MOV10 RHOC TRABD2A CD8B CD8A POLR1A PTCD3 RNF103 KDM3A SNORD94 MIR4779 MRPL35 CHMP3 LOC100630918 MAT2A GGCX SH2D6 VAMP8 CAPG ELMOD3 MIR4780 KRCC1 FABP1
SMYD1 THNSL2 CTNNA2 LOC643441 GDAP2 WDR3 SPAG17 NCKIPSD RPIA MIR4436A ANKRD36BP2 IP6K2 SLC22A9 IMMT ATP5PB ANAPC1P1 USP4 RHOA STXBP3 L3MBTL4 BCAS1 TMSB10 RETSAT TGOLN2 LOC284950
ST3GAL5 SLC22A15 MAB21L3 NBPF4 MACROD1 GPX1 PRKAR2A CLCC1 TMEM150A RNF181 C2orf68 VAMP5 LRP5 ATOH8 USP39 SFTPB GNLY SF3B2 GAL3ST3 NTNG1 PRMT6 RIN1 B3GNT1 BRMS1 SLC29A2
CD248 CTTNBP2NL ZFTA SPINDOC PLAAT5 GSTM1 SLC22A25 KCMF1 LGALS12 PLAAT4 PLAAT2 TSPAN2 TSHB NHLH2 VANGL1 CASQ2 NGF NAA40 COX8A REEP1 RAB1B KLC2 RTN3 MARK2 RCOR2
TCF7L1 NPAS4 MRPL11 NRAS CSDE1 PLAAT3 AMPD1 VAV3 CHIAP2 TESMIN GAL PACS1 LINC01278 CNIH2 YIF1A TMEM151A MAGI3 ATL3 ACTN3 CCDC87 CTSF BBS1 ZDHHC24 KCND3 GSTM2
SYCP1 PHTF1 ADORA3 MRPL21 CPT1A PPP6R3 COL7A1 MIR711 UCN2 DPP3 PELI3 RBM4B SPTBN2 SLC26A6 TMEM89 UQCRC1 SIKE1 CELSR3 MIR4793 OTUB1 LOC285074 RCE1 TOP6BL LRFN4 TREX1
OLFML3 DCLRE1B SYT6 AP4B1 BCL2L15 HIPK1 RSBN1 PTPN22 AP4B1-AS1 TRIM33 ATRIP PLXNB1 CCDC51 TMA7 RBM14 CCS RBM14-RBM4 RBM4 MIR1276 KLHL25 PFKFB4 SYT12 BCAS2 DENND2C CYTOR
C11orf86 SHISA5 SHANK2-AS1 IGHMBP2 TBX15 WARS2 RHOD PC MRGPRD FAM86C2P LOC1720 KRTAP5-7 KRTAP5-8 LINC00622 LOC654342 ADAM30 KRTAP5-10 KRTAP5-9 UNC93B1 HAO2 HSD3B2 HSD3B1 NUDT8 NADSYN1 KRTAP5-11
MRGPRF ZNF697 KMT5B C11orf24 NOTCH2 HMGCS2 NBPF7P REG4 SSH3 ANKRD13D GRK2 TCIRG1 ALDH3B1 NDUFS8 MIR4691 TBX10 HSD3BP4 MIR5189 ACY3 ALDH3B2 ZFPM1 DHCR7 SHANK2 FLJ42102 CYBA
MVD IL17C CARNS1 PPP1CA TBC1D10C POLD4 KDM2A DPP6 ZNF469 CHKA LOC100287036 DOC2GP CORO1B GPR152 RPS6KB2 PTPRCAP SNAI3 SNAI3-AS1 RNF166 CLCF1 RAD9A LOC100130987 MIR4722 CTU2 PABPN1L
TRAPPC2L CDT1 APRT GALNS PHGDH GSTP1 NDUFV1 PITPNM1 AIP CABP2 CDK2AP2 LRRTM1 PIEZO1 TMEM134 CABP4 GGT8P LOC400558 LINC00304 ACSF3 CD101 SPATA2L TRIM45 TTF2 MIR942 CBFA2T3
SLC22A31 CDH15 SPATA33 CHMP1A CDK10 CTTN ZNF778 VTCN1 CMTR2 LOC100129138 TPCN2 DPEP1 ZNF19 CHST4 SNORD68 SPG7 LRRC30 TAT CPNE7 FADD RPL13 MIR548K PPFIA1 PMFBP1 CALB2
MAN1A2 ANO1 LAMA1 LINC00668 VPS9D1-AS1 VPS9D1 MARVELD3 ZNF821 ATXN1L IST1 DHODH PKD1L3 SNORD71 PHLPP2 SNORA70D AP1G1 ZNF23 SPIRE2 URAHP GAS8-AS1 MAP1LC3B PRDM7 DBNDD1 C16orf95 FBXO31
HPR HP TENT5C DHX38 TXNL4B LINC01387 MIR4317 ZNF276 ANKRD11 LOC400548 CIBAR2 LINC00311 LOC727710 MIR5093 AFG3L1P RAB12 MTCL1 MAF ARHGAP28 FANCA KLHDC4 JPH3 SLC7A5 SETMAR CA5A
BANP DNAJA1P5 ZDHHC7 MIR3182 MIR384 CENPBD1P TCF25 MC1R KIAA0513 EXTL2 DRC4 FGF3 FGF4 OLFM3 DYNLRB2 ZCCHC14 BHLHE40-AS1 ACTR3BP2 FCSK SLC30A7 BHLHE40 DPH5 CRISPLD2 S1PR1 MTSS2
EGOT TUBB3 LOC100192426 FAM133DP KLHL36 FOXF1 SNTB2 FENDRR COTL1 ZFHX3 SUMF1 USP10 HSBP1 MIR1910 CLMB GINS2 COX4I1 GSE1 HSDL1 DNAAF1 DDX19A ST3GAL2 OSGIN1 FOXC2 FLJ30679
MTHFSD FOXL1 HSD17B2 LOC100129617 VAC14-AS1 IL34 VAC14 VCAM1 LINC01349 UTP4 MIR140 VPS4A NIP7 PDF TMED6 COG8 MEAK7 LOC146513 LINC00917 ZC3H18 SYCE1L LOC100506172 EMC8 WFDC1 DEF8
KCNG4 LOC100506083 MBTPS1 TAF1C NECAB2 ADAD2 HCCAT5 SDR42E1 MPHOSPH6 ITPR1 AARS1 TERF2 DDX19B MYEOV PSMD7 ATP2C2 MLYCD EXOSC6 CYB5B GLG1 MIR1538 NOB1 NQO1 SLC38A8 GABARAPL2
ADAT1 TMEM170A IRF8 CHST6 ZFP90 MIR4720 CHTF8 HAS3 DPEP3 SLC12A4 DPEP2 DDX28 CTRL MIR4719 GAN CDH3 CTRB2 WWP2 NFAT5 MIR3664 TERF2IP KARS1 TANGO6 CENPN ATMIN
GCSH C16orf46 DUS2 THAP11 NRN1L NUTF2 EDC4 PSKH1 PSMB10 LCAT CCND1 FGF19 LTO1 CENPT TSNAXIP1 CDH1

Low copy number (353):
SMG6, FOLH1, INSR, CCZ1, DPYSL2, EPCIP-AS1, PAXBP1, RD3, ZNF827, LOC441601, TANC1, TLR8-AS1, TLR8, MAPK1, LTBP1, BRF2, ADGRA2, ZNF733P, LOC100287704, CTBP2, KAZN, GUSBP10, LOC100130849, ZNF716, LINC00343,
FKBP9P1, CCT6A, SNORA15, PSPH, CHCHD2, NUPR2, PHKG1, SUMF2, OR4A47, OR4C3, ZNF713, MRPS17, MIR3654, ZNF479, DKFZp434L192, OR4B1, OR4S1, OR4X1, OR4X2, FNBP4, AGBL2, SEPTIN14, LOC650226, OR4C46, OR4A5,
CCT6A3P, YWHAEP1, VOPP1, NDUFS3, C1QTNF4, KBTBD4, FAM180B, MTCH2, PTPMT1, NIPSNAP2, SNORA22, CCT6A2P, TRIM51G, TRIM49B, OR4C45, ZNF117, ZNF273, ERV3-1, ZNF107, ZNF680, LOC641746, GUSB, VKORC1L1, EGFR-AS1, SEC61G,
NUP160, LINC00174, FAM86C1P, IFNA8, IFNA1, LOC493754, MIR31, TMEM248, SBDS, GTF2IRD1P1, ZNF138, RABGEF1, ZNF735, ZNF736, LINC01005, CRCP, ASL, LINC01446, VSTM2A, VSTM2A-OT1, HPVC1, MS4A5, MS4A7, MS4A6E, CDC14C,
IFNE, KCTD7, LOC100507205, INTS4P2, TRIM64C, MIR5582, SNORD67, MIR129-2, MIR670, HNRNPKP3, API5, OR4C13, OR4C12, ZNF727, CELF1, MS4A12, MS4A14, TRIM51HP, OR4A16, OR4A15, CSTPP1, LOC100129216, LOC401324, C11orf96, SEC14L1P1,
ACCS, LANCL2, HSD17B12, STAG3L4, LOC646813, POM121L12, LRP4-AS1, MIR4688, MDK, CHRM4, CREB3L1, DGKZ, MADD, MYBPC3, RAPSN, PSMC3, NR1H3, ACP2, ARFGAP2, PACSIN3, DDB2, TTC17, OR5AK2, OR5AK4P, CD82,
EGFR, PMS2P4, MS4A6A, LSM5, LOC100130673, MRPL16, OOSP2, MS4A3, TBX20, EXT2, ACCSL, LOC441242, ZNF408, CKAP5, MIR3160-1, MIR3160-2, SLC39A13, OR5M1, OR9G4, OR5AP2, OR5AR1, OR9G9, OR9G1, OR4C16, RP9P,
OR8I2, OR8H2, FREY1, PEX16, LARGE2, DDC-AS1, OR5D16, TRIM51, OR10AG1, OR7E5P, OR5F1, OR5AS1, MS4A4A, LAMTOR1, FOLR3, MIR3165, RNF121, IL18BP, LOC100133315, OR10V1, DPY19L1, SLC35C1, MS4A2, CBLIF, MIR550A2,
ZNRF2P1, MIR550B2, LINC00997, MAPK8IP1, ALKBH3, ALKBH3-AS1, ALX4, CRY2, RP9, F2, ARHGAP1, OR8H3, OR8K5, OR5J2, OR8J3, OR5D18, OR5L2, APLNR, LRRC55, OR4C15, OR5M10, TPST1, ZNF92, MIR3162, OSBP,
OR4D9, OR4D11, OR5AN1, DPY19L1P1, FOLR2, FOLR1, INPPL1, PHOX2A, OR5W2, OR5I1, SYT13, AVL9, KBTBD2, OR10V2P, TCN1, MIR139, MIR3147, LRP4, NT5C3A, OR5M11, ATG13, OR5D14, OR5L1, OR5D13, OR5T2,
PRG3, PRG2, P2RX3, SSRP1, CNOT12, OR5A2, OR5A1, LINC02716, FAM111A, DTX4, MPEG1, PATL1, OR4D10, VWC2, FIGNL1, LOC100507384, TP53I11, LOC221122, ANAPC15, LRTOMT, NUMA1, PPP1R17, STX3, MIR4692, ARAP1,
STARD10, PDE2A, OR5M3, OR5M9, OR5M8, OR8U3, OR8U1, OR8J1, OR5T3, FKBP9, HARBI1, AMBRA1, SLC43A3, TIMM10, SLC43A1, CLPB, GLYATL1, FAM111B, TENM2, DPY19L2P1, ATG16L2, OR8K1, OR5T1, OR8K3, OR8H1,
OR2T27, TMX2, SELENOH, RTN4RL2, CLP1, SERPING1, MIR130A, SMTNL1, YPEL4, BTBD18, UBE2L6, OR4D6, PRDM11, ZPBP, SPMIP7, BMPER, PTPRJ, COL22A1, RELT, P2RY6, ZDHHC5, MED19, CTNND1, LIPT2, MIR4696,
DEFB108B, MS4A1, CHST1, MRPL48, COA4, DNAJB13, UCP3, UCP2, PHF21A, ARHGEF17, FAM168A, P2RY2, KLHL35, SNORD15B, RPS3, SNORD15A, MIR326, GLYAT, TPBGL, GLYATL2, TMX2-CTNND1, POLD3, KCNE3, DDC, SLCO2B1,
OR2AT4, ZXDB, PLEKHB1
